Zfpm1 (zinc finger protein, multitype 1)
Mus musculus, DoRothEA, low-confidence levels D and E

Confidence scale: A (highest, curated) to E (lowest, predicted from motifs or co-expression)

Confidence E, positive mode of regulation (273):
Fam174c, Zbtb45, D8Ertd738e, Dpp7, Trappc5, Antkmt, Lcn12, Sdhaf1, Hddc3, Agpat2, Spsb2, Rps15, Slc38a10, Zfy1, Asb6, Naa60, Mboat7, Tmem238, Mpg, Slc16a5, Sigirr, Zfp358, Lrfn1, Zfp628, Rtn4r,
Rex1bd, Dnph1, Ttc22, Lmtk3, Mvb12a, Rpl28, C1qtnf12, Nectin2, Rhbdd2, Hsf1, Sdf4, Nt5c, 9430015G10Rik, Rpl13, Gstp1, Sf3b5, Map3k11, Stk11, Serf2, Cracr2b, Zbtb7a, Idua, Pcsk1n, Endog, Abhd17a,
B4galt7, Src, Pet100, Galk1, Npas1, Rilp, Tbc1d10b, Mmp23, Eea1, Pld3, Emc10, Epn1, Zfyve28, Sh2b2, Stard10, Mrps21, Ndufaf3, Deaf1, Ptprf, Zfp580, Jund, Dusp23, Vps51, Lpar2, Pfkl,
Rexo1, Lmntd2, Rplp2, Nop53, BC029722, Trp53i13, Fbxl8, Pnpla2, Panx2, Slc33a2, Zfp787, Mcrip2, Ncbp2as2, Ndufa11, Zfp703, Pdf, Abhd8, Chpf, Atp5f1d, Pafah1b3, Gadd45gip1, Macrod1, Pdxp, Ydjc, Stap2,
Fbxo46, Scand1, Gpsm1, Dpm3, Bicra, Actl10, Mrps34, Pigq, Prkar1b, Atp13a2, Nmral1, Zfp865, Naxe, Mblac1, Pkn1, Sh3gl1, Zfp414, Rpusd1, Mrpl41, Paxx, Zdhhc12, Tom1, Begain, Tmem132a, Raly,
Slc49a3, Mta1, Samd11, Tmem223, Ranbp1, Csnk1g2, Whrn, Ccdc106, Tas1r3, Trappc14, G6pc3, H2ax, Pusl1, Lrp3, Shroom1, Ankrd9, Rhof, Rassf7, Rnf126, Mettl23, Cst3, Psd, Ccdc85b, Sod3, C1qtnf4,
Thap7, Foxp4, Tgfbr3l, Nr2f6, Mif, Ppfia3, Qki, Mib2, Otub1, Zfp771, Aprt, Cdc34, Gltpd2, Tspo, Pold1, Ctu1, Repin1, Trappc12, Dipk1b, Lsr, Ptges2, Cdc34b, Clic3, Bicdl1, Tsen34,
Irf2bp1, Prr5, Zfp428, Ppp1r16a, Zdhhc24, Mzt2, Tpgs1, Rps28, Trabd, Meltf, Zfp444, Mvd, Limk2, Oxld1, Chchd5, Cst5, Tusc1, Mrpl23, Prdx5, Tmub1, Hint2, Qpctl, Brsk2, Nat14, Ssbp4,
Camsap3, Gpaa1, Pym1, Slc39a3, Fbxl15, Rps6kb2, Tradd, Ppp1r35, Znhit2, Nosip, Fbrsl1, Gpx1, Comtd1, Pisd, Plxnb2, Tor4a, Mrpl57, Gfer, Adat3, Zfp296, Nme3, Cyb561, Cplx1, C030006K11Rik, Gstp2,
Dlgap3, Zfy2, Ring1, Eml2, Scrib, Prr7, Pak4, Tmem259, Pwwp2b, Tmem121, Wdr24, Zfp579, Hspbp1, Samd10, Tmem201, Eva1b, Pnkd, Smim1, Suv39h1, Trir, Pcgf2, Tmem134, Slc25a22, Cd320, Apoe,
Bbln, Mesp1, Crtc1, Phf21b, Psmg3, H1f10, Timm29, Zfp688, Tgfb1, Tmem160, Mgat4b, Pgls, Slc25a39, Ppp1r37, Arf5, Rap1gap, Sdf2l1, Cited4, Dcxr, Fbxl19, Guk1, Cdc42ep5, Cyba
